Organism: Rattus norvegicus
Source: Gene Ontology annotations
Aspect: biological process
Evidence codes: IBA biological aspect of ancestor; IEA electronic annotation; ISO sequence orthology; ISS sequence or structural similarity

Genes annotated directly (7):
- Bcl2l11 (Bcl2-like 11): involved in, ISO
- Bid (BH3 interacting domain death agonist): acts upstream of or within, ISO
- Btg1 (BTG anti-proliferation factor 1): involved in, ISS; ISO
- Prdm11 (PR/SET domain 11): involved in, ISO
- Sfrp1 (secreted frizzled-related protein 1): involved in, ISO
- Stk17b (serine/threonine kinase 17b): involved in, ISS; IBA; IEA; ISO
- Tp63 (tumor protein p63): involved in, IEA; ISO

GO term: positive regulation of fibroblast apoptotic process
Any process that activates or increases the frequency, rate or extent of fibroblast apoptotic process.
Identifier: GO:2000271
Parent terms: is a positive regulation of apoptotic process; is a regulation of fibroblast apoptotic process
Regulates: positively regulates fibroblast apoptotic process
